NCOA3 (nuclear receptor coactivator 3)
Homo sapiens, ChEA3, ReMap ChIP-seq library

Content: genes near the strongest ChIP-seq peaks of the factor, merged over experiments

Putative targets (1451):
RNU7-14P, PFDN4, LINC01754, BCAS1, MIR4756, ZMYND8, CYP24A1, ZNF217, RIPOR3, RNU6-497P, RNU6-563P, PSMD6, PARD6B, NACA2, DOK5, NCOA3, PSMD6-AS1, LINC00994, BCAS4, PSMD6-AS2, HEATR6, USP32, RNU4ATAC7P, MIR3616, PRICKLE2-AS2,
ADAMTS9-AS1, CHCT1, LINC01999, RNU6-739P, PRICKLE2, LINC02875, TBX2-AS1, ADAMTS9-AS2, TBX2, WFDC21P, ADAMTS9, TBX4, RNU6-450P, PRICKLE2-AS3, RNU1-108P, BMP7-AS1, BRIP1, BMP7, MIR21, SULF2, RNU1-52P, TUBD1, RNVU1-34, RPS6KB1, APPBP2,
RN7SL606P, CA4, LINC01522, MIR4737, LINC01523, THOC7, PPM1D, THOC7-AS1, SNTN, TEX14, RAD51C, RNU7-173P, SCAANT1, SCARNA20, LINC01429, BCAS3, SYNPR, PRMT6, RNA5SP486, RNU6-623P, NTNG1, ARFGEF2, OLFML3, C3orf49, GRHL2,
MIR1204, HIPK1-AS1, HIPK1, LINC00698, PVT1, RN7SL716P, SALL4, PPM1E, LINC01661, RNU7-6P, RNU7-92P, RNU6-347P, N4BP3, RNU2-10P, BCAS2, RNU6-518P, SYNPR-AS1, AP4B1, DCLRE1B, SIKE1, LINC00964, MIR4662B, RNA5SP134, CADPS, TRIM33,
BCL2L15, TRIM37, MARCHF10, CEP15, ATP9A, AMPD1, LINC00494, PREX1, RN7SL432P, PTPN22, OSGIN2, RNU7-144P, DENND2C, RMND5B, RNU6-925P, POLG2, KRT8, KRT18, LINC01525, MIR3064, MIR5047, MAPK6, CEP95, CD101, RN7SL800P,
DDX5, THEM4, LINC01716, MED13, CSDE1, MAB21L3, RECQL5, SAP30BP, NRAS, RNU2-53P, DECR1, NBN, MAN1A2, AP4B1-AS1, RNU2-58P, TMEM94, HELZ, RNA5SP444, RNU4-1, RNU4-2, MRC2, MIR3150BHG, MIR633, MIR3150B, GNB5,
INTS2, PTPN1, SIRT4, PECAM1, RNA5SP447, SLC16A6, TBC1D31, RNU6-90P, RNA5SP394, CHD1L, LRATD2, DERL1, FMO5, PCAT1, MIR4738, UNK, RN7SL170P, MIR4713HG, MYO5C, PSMD12, RNU6-1146P, H3-3B, RNF114, AZIN1, LINC01476,
RNU4-13P, LINC02067, GPR37L1, PKHD1L1, RSBN1, PITPNC1, KPNA2, LEO1, CRNN, VANGL1, CEP112, SLC7A13, RNU4-83P, ADNP, ADNP-AS1, ATOSA, RNU6-139P, RAB22A, RNY1P13, CERNA1, SMG8, ATP1A1, RNU6-1088P, FEZF2, MILR1,
PTPRG-AS1, ANKRD46, SPIRE2, FANCA, APOH, MIR454, TMOD3, SLC25A19, RNU6-288P, LINC01030, TAF13, VTCN1, DPM1, RN7SL735P, MOCS3, RNA5SP55, RN7SL494P, ACP6, GDPD1, RN7SL636P, RNU6ATAC41P, MT-ND3, MT-TG, MT-TR, MT-ND4L,
RASEF, MT-ND4, CNBD1, WWP1, RNU7-52P, TANC2, MT-CO3, MT-TH, MT-TS2, MT-TL2, MT-ND5, ADAM30, MT-ATP6, MT-ATP8, HDC, SPAG1, MT-TK, TMEM65, MR1, DMXL2, MT-CO2, RNU6-938P, MT-TD, MT-TS1, FAM174B,
PEX11B, STX6, ZNF572, NPEPL1, RNU6-147P, C17orf58, MIR3678, GRB2, GALK1, MT-CO1, MT-TY, LINC01649, SCNN1B, MT-TC, SQLE, MT-TN, ITGA10, MT-TA, C8orf76, DCAF4L2, MT-TW, NOL11, WASHC5-AS1, RNFT1, MT-ND6,
RNFT1-DT, MT-TE, MT-CYB, ATP6V0D2, MT-ND2, POLR2K, MT-TM, MT-TQ, TYW2, ANKRD35, MT-TI, ATP8B4, SNHG25, SNORD104, SNORA50C, FER1L6, ABHD11, LINC01273, ATP1A1-AS1, FBXO43, CA2, RN7SL261P, MT-ND1, LAPTM4B, GNA13,
MT-TL1, SLC27A2, CA3-AS1, SNX31, ANXA9, FER1L6-AS2, BPTF, TTC6, CD55, MRPS21, MT-TT, STX16-NPEPL1, FOXA1, S100A11, MT-TP, SETDB1, CYB561, ZHX1-C8orf76, STX16, MPHOSPH8, TSHB, TCHHL1, RNU6-628P, RNU6-449P, NHP2,
ERN1, AP4E1, ZHX1, LINC01151, PRKCA, DHX40, OXR1, WDR72, RNU6-813P, TTF2, ZNF250, RNU6-1209P, RNU7-195P, BICDL3P, ZNF740, MT-RNR2, NBPF1, MIR548AC, LINC00861, MT-TV, XBP1, ESD, EFCAB3, CSAD, PLEKHF2,
RNU1-141P, LIX1L-AS1, RN7SL30P, MIR548AA2, LYSMD2, TMOD2, FAM209B, LINC00534, RNU2-52P, KLF10, GASAL1, RNU6-817P, PABPC1, TOP1, SRGAP1, CERS2, MIR301A, RBM8A, MT-RNR1, PSKH2, CPNE3, RGS22, RN7SL265P, RMDN1, MT-TF,
CIART, RNU6-333P, MIR612, REG4, RN7SL863P, GOLM1, SKA2, SPATA2, ORAI1, MIR7852, RGS9, C16orf46, PRR11, TFAP2C, ZNF706, RN7SKP85, NECAB1, TMEM64, METTL27, GAN, UBR5, MALAT1, SNAI1, NUDCD1, ESR1,
ENY2, TMEM167B, ABCA9-AS1, TFF2, LRCH1, PRPF3, TFF1, FAM91A1, CMC2, GCSH, SMAGP, SEMA4B, INTS8, RNU6-1191P, DSTYK, SACK1A, RNA5SP429, MIR4505, CALB1, CPB2, MIR554, VAV3, VAV3-AS1, TACO1, MINDY1,
PRUNE1, CDH1, CENPN, NTAQ1, CLTC, SNORA57, CSKMT, C11orf98, MBTPS1, ATAD2, GABPB1-IT1, GABPB1-AS1, RN7SL346P, GABPB1, DTWD1, FAM227B, SYCP1, UQCC3, ARSG, DCTPP1, TBC1D30, LINC00885, SPPL2A, TMEM120B, SCG3,
STRBP, MYO5A, HBM, SACK1A-AS1, MIR4325, ATMIN, ABCA8, LBHD1, HBZ, RNU6-94P, SLC12A9-AS1, SPO11, RNU6ATAC8P, TIPE3, IFT22, IGSF5, RNU6-307P, CACYBP, ZNF782, PPM1H, WIPI1, UQCRB, MDM2, RNU6-869P, PLA2G1B,
RGS3, BCL3, MIR4663, LINC00592, LINC02874, RIMS2, MIR4712, MAILR, TUFT1, H3C6, RINT1, CD58, ATP5MJ, PXN, TDRD9, GRIP1, FZD6, PPP1R15B, PUS7, BAALC-AS1, MIR6070, GNS, SEPHS2, SEC14L5, ESRP1,
MTERF3, VMP1, PTDSS1, NSMCE2, MROH1, WASHC5, SLC37A3, SNORA38B, TRIP6, RAB19, PTRH2, HBA2, MIR6875, PPL, SLC25A24, CEBPB, LINC01222, RNU6-1224P, LINC01221, DAGLB, ERLN, H2AC8, KDELR2, RAF1, PHTF1,
FAM194C, H2BC8, RNF139-DT, RN7SL756P, LINC01508, TEX2, RNF139, MMP16, ARPP19, RN7SL672P, CEBPB-AS1, SP1, MIR8085, LINC02869, RNA5SP272, RNU6-710P, SYT6, MIR548A3, DDX42, KRT7, SEPTIN4, CDH26, CGN, SNORA80C, KLHDC4,
RNU6-1093P, RNU1-134P, DMRT1, S100A10, DCAF7, USP8, GCNT7, RN7SL622P, DDX59, RN7SL448P, TBC1D3P1-DHX40P1, MIR1266, EIF4B, ARHGAP39, SDC2, CD2, TANGO6, COX6C, FLG2, B4GALNT2, ZDHHC7, PPP1R3D, ABRA, HBA1, RAE1,
QPRT, LINC00636, TMEM170A, SRRT, RN7SKP231, PIAS3, MIR4714, SP7, TATDN2, LINC02223, VIRMA, LINC00635, APH1A, LINC01731, RN7SL8P, MRPS23, RNU4-9P, UBXN1, GIPC1, KCTD21-AS1, ALG8, H1-3, MESP2, NIPAL2, INTS5,
XPA, LATS2-AS1, GDI2, CCDC47, RNU6-884P, RNU6-166P, FAM120AOS, MIR548O, COX6A1, ZNF34, CMBL, MIR6850, MIR548D2, RPL8, C1orf54, MIR1293, KCNV1, RN7SL420P, GLIPR1, FAM120A, NELFCD, KCTD3, SERPINE1, NUDT7, RNU6-1020P,
TM4SF18, RN7SL395P, CAMSAP2, TRERNA1, RN7SL685P, ZNF592, HSPA5, VAPB, ABCA5, TGFB2-OT1, SYT12, WNT16, MIR4720, RNU6-1004P, ORAI2, FARP2, LNCPRESS1, RSPO2, HSDL1, YWHAZ, SLC19A2, NIBAN2, DNAAF1, PEDS1, UNC13C,
CYTH3, STX1A, PEDS1-UBE2V1, LRIG2, GAPVD1, C5, NPRL3, CASC19, PTGR1, CTHRC1, DNAJC5, RXYLT1-AS1, RN7SL706P, RIDA, POP1, DAZAP2, SELL, LAX1, CBLC, COL26A1, TRAPPC9, DOCK6, TAF6L, LINC00111, OTUD7B,
MAP3K3, LRP12, AARS1, HBQ1, DDX19B, VPS13B, RN7SL549P, ARPIN, ZNF517, DPYS, PKNOX1, CENPP, ARPIN-AP3S2, NOL8, ZNF354B, FAM217B, MIR942, SYCP2, TRIAP1, GATC, FILIP1L, RN7SL279P, ID1, ODF1, MIR4429,
ESYT2, RNU6-208P, BNIPL, CFAP418, ZFPM2, RNU1-151P, ERICH5, RNU6-1018P, NAMPT, ACTB, MYL12A, RNU6-430P, TGFB2, RNU6-756P, RNU2-36P, ARRB1, TGFB2-AS1, RNU6-384P, AP1G1, AXIN1, ZNF367, PRELID3B, MICU2, MLPH, ERICD,
TRIM25, EIF2D, TFRC, PTBP3, DPEP2NB, MIR3193, RNU6-1064P, LYPLAL1-DT, LYPLAL1, BRWD1, CCDC83, MIR3614, TRIQK, POLE3, MIR941-2, LINC01509, C9orf43, MIR1207, RNA5SP84, RD3L, AKR1E2, RNU6-1172P, SLC28A3, SLC61A1, UBR5-DT,
MIR941-4, IFT43, LINC01762, RRM2B, SMARCD2, MIR941-5, RNU6-359P, EIF4A2, MIR7705, POLR2G, AGO2, VPS72, EPHB4, MEGF9, RN7SL734P, H4C6, RBBP5, C1orf56, WWOX-AS1, ZNF771, TMEM270, ZNF689, LINC01348, LHFPL3-AS2, DDB2,
MKRN2, ATP6V1C1, SLC12A9, RN7SL215P, KRT7-AS, DPEP2, LINC00705, SNORD2, SNORA70D, RN7SL750P, RNU6-927P, MIR617, RNU6-1013P, RNU6-126P, RNU6-758P, ZBTB6, CRYL1, LINC01020, USP50, RN7SL615P, SCARNA2, RXYLT1, TM4SF1, MIDEAS, MKRN2OS,
TM4SF1-AS1, PPP1R13B-DT, EEFSEC, PPP1R13B, MIR5093, LINC02111, RNU6-1092P, ELF3-AS1, ADCY9, RUVBL1, PYGL, RNU6-929P, DNAJC27, RN7SL472P, TRAF2, CTNND2, STRADA, ACHE, PIP5K1A, CNBP, BRWD1-AS1, GANAB, TRIM14, MIR4450, RNU6-1158P,
BHLHE40-AS1, MIR8084, KICS2, DSCR10, MIR1248, SNORA81, RNU6-829P, DNAJC27-AS1, RNU6-1105P, RNU6-446P, BRAT1, XPOT, RASSF3, MIRLET7D, WDR47, RAD51B, MIR6736, ZBTB26, RNU6-1104P, MIRLET7F1, KRT80, C12orf56, ZMYND11, RNF19A, BHLHE40,
MESP1, POLA2, MIRLET7A1, MMP19, AMZ2, MIR548C, FKBP9, SNORA63, PALM2AKAP2, SLC35D2, KRT86, UFSP1, OR1L1, HGH1, SLC22A15, MYC, SIAH2, SNORA4, DNAAF2, HSD17B3, MRPS14, TMEM184A, DDX28, LINC01440, RNY3,
RNU6-1316P, RNU5A-7P, ERCC6L2-AS1, ERCC6L2, ST7-AS2, BRWD1-AS2, MLLT11, NEAT1, SIAH2-AS1, ANXA13, CDC42SE1, LINC02130, TCF25, OR1B1, GABPB2, SYBU, TARS2, NDUFAF6, BCAP29, H4C5, TPD52L2, MIR548BA, SPN, HM13-AS1, ZPLD1,
SNORA77, RNY1, ANGPT1, KCNJ15, KEAP1, HES1, TMOD4, IQCE, MIR3714, GHET1, C20orf181, ABHD16B, RNU6-392P, BMP4, CCNE2, RN7SL381P, HDHD3, CASQ2, KIAA0513, SLC9A8, DIRAS2, FOS, TCHH, LIMA1, FLVCR2,
MIR4729, MTRNR2L3, USP15, MIR6125, RNU6-823P, ZBTB3, TAT, ZFYVE26, CXXC5-AS1, MUC3A, FBXO32, SAMD12-AS1, ICAM2, LINC02139, ALAD, MIR5188, CNTRL, MARK3, PTCH1, GTF2IRD1, PBX3, FBXL18, IRF2BPL, DYNC2I2, RNA5SP248,
ZER1, CASC11, RHOD, TBC1D2, STMN3, CXXC5, DYNC1H1, RTEL1, RNF43, RN7SL659P, TES, SAMD12, KRT81, C1orf21, KRR1, CA14, ITGAL, FAM209A, ANKRD11, MBLAC1, CAV2, HAPSTR1, MIR635, SLC44A1, RBM12B-AS1,
HSP90AA1, RNU7-20P, RBM12B, WDR20, SPG7, LINC01653, COG5, LETMD1, MYBL2, PIEZO1, MIR5694, RHOB, THSD4, DUS4L, MIR5580, CBR3-AS1, OR1L3, RN7SL108P, TFAP4, MAT2A, FLYWCH2, SNRPE, USP10, ANKRD16, CFAP418-AS1,
RN7SL430P, WIF1, CDH3, RNU7-13P, SNTB1, TMBIM4, ECM1, CLIP2, IFRD1, RTEL1-TNFRSF6B, RNU4-68P, PEX11A, WDR93, BRI3BP, MORN3, ZCCHC8, IARS1, RNU6-59P, SYTL2, PRKCA-AS1, FBH1, GALC, UBC, MIR4479, STIP1,
LINC02490, NUDT17, MCM3AP, BANP, RNU6-703P, HABP4, YBEY, RNA5SP181, GNAQ, RNU6-58P, CPB2-AS1, MIR326, CELSR2, CLMB, ZC3H13, CHRAC1, CTSS, CIB3, WWP2, NCAPG2, CA5A, VGLL4, TAF6, SRSF1, BCL2L10,
LINC01298, NOB1, PLAC4, RPL30, CNPY4, LINC00862, POGZ, UBFD1, ACE, MIR5680, LRRN4CL, EARS2, ONECUT1, RNU1-39P, TXN, SNORA84, IRAK2, MIR3651, MIR3194, DSCAM-AS1, RNU6-748P, ZNRF1, TBK1, LINC01527, GABARAPL2,
SGCG, NCALD, LINC01501, ERO1A, LINC02324, RNVU1-22, PTGFRN, RNA5SP275, MIR23A, MIR27A, MIR24-2, LINC02319, WDR53, CAND1, FBXO45, LINC02373, REXO5, WFDC2, CLDN3, CHKA, SPTSSB, NXNL2, RNU6-1011P, EEF1AKMT1, TSPYL5,
PSMD7, ELF3, TBC1D15, PRR15L, SRSF3, WDR59, SULT2B1, RNU6-835P, MYL12B, FIS1, PLIN1, DYRK3, JTB, RNU6-944P, ATL1, TSPAN8, RNU7-111P, ZFHX3, ECPAS, RABGAP1, B4GALT5, CHST6, LLPH, LLPH-DT, MIR548H1,
PSMB4, ANKS1B, TMEM67, LINC02464, RNU4-29P, LGR5, SLC1A5, LAMB4, LINC02157, TOR1AIP2, COG8, NIP7, ARNT, HTR2A, VPS13A, LINC02004, LINC00475, CDK2, MRPL28, RNY4, MIR4648, TEX53, TMEM74, EFCAB10, RNU7-61P,
FSCN1, PACS2, ATP2C2, H4C7, STXBP1, PSAP, HMGA1P4, PSMC6, GHSR, MTMR12, CP, CTSK, IER5, PDZK1, SMILR, ZBTB46, LINC00886, KRT83, MIR1208, THAP5, TRIM45, SARS1, PSMG3-AS1, VPS13A-AS1, LINC02217,
KRTCAP2, PRKAR1A, PNPLA8, CHASERR, RNU6-378P, LINC02868, RC3H2, EDF1, DNAJB9, MCL1, MTSS1, ZBTB7B, EBAG9, TP53INP1, TRIM46, TMPRSS2, FALEC, ZFP1, RNU6-769P, RNU7-54P, TLE1, ZBTB43, BCAT2, LTO1, FAM20A,
PRR14, RN7SKP155, TNFSF10, AP3S2, ABHD2, EEIG1, VPS45, LAMTOR4, PMEL, CD160, SMURF2, LINC01699, RAB5B, LINC00303, TMEM219, CYRIB, ABCA6, CA1, MIR4669, PSMD9, RC3H1, CDH17, RNA5SP395, STK11, ATP5MC1,
PSMG3, RN7SL197P, ESPL1, MYOM1, CIBAR1, PRR13, HMGCS2, ABHD12, RNU6-1273P, INIP, FBP1, RABEPK, LTAP1, POLR1B, CLEC3A, UBAP2L, PLAAT2, CIBAR1-DT, RPLP0, MIR181A1HG, PXN-AS1, SHCBP1L, LAPTM4A, GEM, TOR1AIP1,
MIGA2, SLC39A1, CREB3L4, SPIN1, PDF, RHEX, TAT-AS1, RNU6-1003P, CIT, LINC02603, LINC02106, CCDC181, AMHR2, MIR3910-1, HTR2A-AS1, LINC02146, SNORD9, DUS2, L2HGDH, RNU6-1309P, RNU4ATAC14P, TRAF3, RNU6-662P, RNU2-14P, DMAC2L,
VWA8, SEMG2, TM2D3, C17orf67, CAPN2, SH3GLB2, ZNF19, AP1S1, ABCA10, ZFPM2-AS1, GCN1, ANKH, UBE2Z, TAFA2, SNORD8, ACOT6, MIR4760, VEZF1, LINC02563, LYSMD1, P2RY13, RN7SKP133, TSPAN12, USP31, GLG1,
UBE2H, VWA8-AS1, TSTD2, MAX, PML, NCBP1, STOML1, EFCAB9, NDUFB9, TMEM179B, KLF4, TECR, LINC02241, MIR4284, TATDN1, UBE2V1, ADAT1, DGKE, MACROD1, HDAC11-AS1, TMCC2, SNORA72, HDAC11, MLKL, BASP1-AS1,
H2BC7, RNU7-18P, MIR4719, GCNT1, DNAJC2, MIR8081, FTSJ3, ZNF200, CCND1, RN7SKP226, RNU2-19P, RIPK2, LEKR1, RNU6-1248P, DGKA, CFAP141, KCTD13, MIR378D2, OSMR, OSMR-DT, RNU6-1009P, PPFIA1, DHX37, H2AC7, SCARB1,
SNX30, MATN2, NHERF1, MIR3615, PSMC2, RNU6-1061P, ADAMTSL4-AS1, TMTC2, POGK, RAB13, RC3H1-IT1, GFOD2, MIR4518, HCCAT5, RN7SL480P, C12orf42, CNOT4, SNORA11B, MGAT2, MIR4637, RNU2-46P, NUPR1, FLG, CD24, CCDC196,
EHMT1, RPL36AL, HIPK2, TBXAS1, ARRDC1-AS1, METTL2A, SBNO2, B3GALT5, UMPS, RNU7-170P, SEC11A, MANCR, HM13, ARL8A, SEMG1, MIR5700, HMCN1, ZKSCAN5, ERICH6, GLDN, NR2E3, KIF3C, NFKBIZ, ERICH6-AS1, DPM3,
SLC50A1, BCL9, TSKU, LDHD, INPP5A, ZNF821, CLCC1, PYM1, COLGALT2, MIR544B, CRADD, UTRN, ZNF394, RAPGEF1, GPATCH4, OTOL1, BASP1, DSP, RN7SKP94, LINC01423, SALRNA3, PPP6R3, SLC11A2, MIR6132, RN7SL493P,
RAB7A, STK10, SLC25A32, DCAF13, UBE2G2, RN7SKP54, LINC02239, NANOS3, NGF, EFNA1, LENEP, RNA5SP297, SLC60A1, ACER3, ATXN1L, IST1, OR1K1, MIR6737, SGF29, ENSA, ELK4, CFDP1, CNGB3, MIR4519, MIR762HG,
CTNNAL1
